Mustela eversmannii: curated Gene Ontology annotations
Source: UniProt-GOA
Evidence codes: ISS sequence or structural similarity

mitochondrial inner membrane (cellular component, GO:0005743)
- MT-CYB (Cytochrome b): located in, ISS
